Organism: Homo sapiens
Source: ChEA3 tissue library, fibroblast
Content: genes co-expressed with the factor in samples of this tissue

Co-expressed genes (300):
DCLK1, NRXN2, HAND2, ANK2, RORA, REV3L, LSAMP, SBF2, TTBK1, GRIA2, NCAM2, CDR1, GPRIN3, KIDINS220, CHST11, GAS7, SNAP25, LAMA4, TWIST1, NCOA1, PIK3R1, BRINP1, CPNE4, RIMBP2, SYNE1,
CSRNP3, LNX1, FOXK1, GASK1B, SLC4A10, SETBP1, CNTN1, SPTBN1, IGF1, CRY2, DOK6, KIF5C, RARB, THSD7A, KBTBD11, RRAGD, INSYN1, ZNF385D, MYT1L, NCAM1, SMARCA2, ADGRB3, RCAN2, SNAP91, TRIM9,
ROBO1, HIVEP2, BRINP2, NBEA, DUSP26, THRA, GRM5, PDZRN3, LRP3, TMOD2, CPE, ZBTB4, HERC1, NRN1, DLX1, KIAA0513, ZC3H6, FAT4, TRPS1, EVL, FAT3, RUFY3, ASTN1, MYCBP2, HR,
BLTP1, FYN, NRSN1, BMERB1, STMN4, SIAH3, RXFP3, PCSK1N, DLX2, DHRS3, UTRN, PDE4DIP, TGFBR3, ABCA6, EXOC4, CYFIP2, DUSP8, LRP1B, TXLNB, ADAMTSL1, VPS13C, MAP3K10, PEG10, CEP85L, OLFM3,
SYP, SULF2, SRGAP3, PSD3, DLG2, SCRT1, PPARGC1A, MTCL3, FZD1, ATP9A, AXIN2, XG, GUCY1A2, C11orf87, ZNF609, PPFIA2, BCL2L1, NSG2, SPG11, DDR2, SESN3, MPDZ, CDON, DOCK3, EBF1,
ECM2, ANGPTL1, SERPING1, HEPH, SLC23A2, SCARA5, APC, NR1D1, NBL1, HLF, GPNMB, XPR1, MIA3, VPS13D, CLASP2, DNM3, IL1R1, R3HDM2P1, KCNK2, FAM20A, ATRNL1, SMARCC2, BIRC6, DTX3, CAMK4,
COL25A1, KMT2C, AC012078.2, SHOX2, HS6ST3, ABCD2, EFR3A, PI15, JUN, ABCC9, NDNF, PRICKLE2, TRIL, ARHGAP12, ASH1L, APBB1, SUSD4, IRX5, AKR1C3, DNM1, FAM168A, FBXW7, ADGRB2, SCAMP5, PLPP3,
SLIT3, GUCY1B1, SLC7A14, VSTM4, PTGFRN, ISLR, CELF2, SPON1, DICER1, GRIA3, CACNA1I, WDFY3, NBAS, SYT1, ATXN1, PPM1L, MXRA5, PLXNA4, SOD2, COL6A6, KIF1B, SH3PXD2B, AKR1C2, SBF1, SYT11,
PITPNM1, SERPINF1, ZFAT, AC009336.19, ARHGAP20, OR7K1P, RNF144A, ADRA2A, HECTD4, COL3A1, PLCL1, VSTM2L, GRID1, GPC5, LNPEP, GAS1, APOL6, ADGRL1, POU2AF3, CLCN4, IRX1, MEDAG, RAPGEF4, PTGIS, KCND2,
C1S, FBXL21P, PNRC1, BMF, ADAM12, TMEM119, PHF3, ARHGEF3, PSD, KCNJ9, SLC22A17, OLFML2B, RABEP1, MTURN, SLC8A3, FGF7, ZNF503, EN1, ITM2A, TCF4, CH25H, TMEM100, METRNL, TET2, CLEC2B,
AKAP11, TMEM229B, PNOC, DYNC1I1, PNMA8B, RALGAPA1, GUCY1A1, RLF, RSPO3, FLRT2, CCN5, PTGFR, THRB, PDGFD, CDKN1C, SLC9A9, C1R, HOXA10, RIMS1, KIF1A, JDP2, CDK5R2, FKBP8, HMCN1, DDX24,
SCAF8, MYO1D, TUB, UBC, KRTAP5-2, PLEKHH3, MXI1, CACNA1G, SCG2, SECISBP2L, TMTC2, KIFAP3, IRF2BP1, ASAP3, POU2AF2, ITPR1, EGF, LMTK3, TULP4, STEAP2, RGPD8, DTX1, PDGFRA, VAV3, SPTAN1

Transcription factor: TSHZ2 (teashirt zinc finger homeobox 2)
